microRNA set: TRIM25
Species: Homo sapiens
Database: miEAA, NPInter mature

microRNAs (24):
- hsa-miR-34c-5p
- hsa-miR-3614-3p
- hsa-miR-449a
- hsa-miR-181a-2-3p
- hsa-miR-371a-3p
- hsa-miR-125b-5p
- hsa-miR-877-3p
- hsa-miR-9-3p
- hsa-miR-218-1-3p
- hsa-miR-125a-3p
- hsa-miR-330-3p
- hsa-miR-10a-3p
- hsa-miR-4319
- hsa-miR-10b-3p
- hsa-miR-3167
- hsa-miR-212-5p
- hsa-miR-449b-3p
- hsa-miR-876-5p
- hsa-miR-3143
- hsa-miR-34a-3p
- hsa-miR-132-3p
- hsa-miR-218-2-3p
- hsa-miR-423-5p
- hsa-miR-1197
